Organism: Homo sapiens
Source: Harmonizome dataset CTD Gene-Disease Associations
Set type: disease
Association: gene-disease associations by manual literature curation
Measurement: association by literature curation

Genes (1):
PCNT

Set: Microcephalic Osteodysplastic Primordial Dwarfism, Type II
Microcephalic osteodysplastic primordial dwarfism type II (MOPDII) is a form of microcephalic primordial dwarfism (MPD; see this term) characterized by severe pre- and postnatal growth retardation, with marked microcephaly in proportion to body size, skeletal dysplasia, abnormal dentition, insulin resistance, and increased risk for cerebrovascular disease. (Orphanet Rare Disease Ontology, Orphanet_2637)
Link: http://ctdbase.org/detail.go?type=disease&acc=MESH:C565898
